RBM25 (RNA binding motif protein 25) (part 2 of 6)
Homo sapiens, GTRD 20.06

Method: at least one ChIP-seq meta-cluster of the factor in the promoter, -1000 to +100 bp from the transcription start site

Bound genes, continued:
CCNT2, CCNY, CCNYL1, CCNYL2, CCNYL7, CCPG1, CCR10, CCR12P, CCR4, CCR5, CCR6, CCRL2, CCS, CCSAP, CCSER2, CCT2, CCT3, CCT4, CCT5, CCT6A, CCT6B, CCT6P1, CCT6P3, CCT7, CCT8,
CCZ1, CCZ1B, CCZ1P1, CD101-AS1, CD151, CD163L1, CD19, CD209, CD22, CD24, CD244, CD247, CD27-AS1, CD274, CD276, CD2AP, CD2BP2, CD300LG, CD320, CD36, CD37, CD40, CD46, CD46P1, CD47,
CD55, CD59, CD6, CD63, CD63-AS1, CD70, CD72, CD74, CD79A, CD79B, CD81, CD82, CD83, CD83P1, CD8A, CD9, CD99L2, CD99P1, CDA, CDAN1, CDC123, CDC14A, CDC14B, CDC16, CDC20,
CDC20-DT, CDC20B, CDC23, CDC25A, CDC25B, CDC25C, CDC26, CDC27, CDC34, CDC37, CDC37L1, CDC37L1-DT, CDC40, CDC42, CDC42BPA, CDC42BPB, CDC42BPG, CDC42EP1, CDC42EP2, CDC42EP3, CDC42EP4, CDC42SE1, CDC42SE2, CDC45, CDC50A,
CDC5L, CDC6, CDC7, CDC73, CDCA2, CDCA3, CDCA4, CDCA5, CDCA7, CDCA7L, CDCA8, CDH1, CDH13-AS2, CDH15, CDH16, CDH18, CDH2, CDH23, CDH24, CDH26, CDH3, CDH4, CDH5, CDH6, CDHR1,
CDHR2, CDHR3, CDHR4, CDHR5, CDIN1, CDIP1, CDIPT, CDIPTOSP, CDK1, CDK11A, CDK11B, CDK12, CDK13, CDK14, CDK16, CDK17, CDK18, CDK19, CDK2, CDK2AP1, CDK2AP2, CDK4, CDK5, CDK5R1, CDK5R2,
CDK5RAP1, CDK5RAP2, CDK5RAP3, CDK6, CDK7, CDK8, CDK8P1, CDK9, CDKL1, CDKL2, CDKL3, CDKL4, CDKL5, CDKN1A, CDKN1B, CDKN1C, CDKN2A, CDKN2AIP, CDKN2C, CDKN2D, CDKN3, CDNF, CDON, CDPF1, CDR2,
CDR2-DT, CDR2L, CDRT15P3, CDS2, CDT1, CDV3, CDX1, CDYL, CDYL-AS1, CDYL2, CEACAM1, CEACAM16, CEACAM16-AS1, CEACAM19, CEACAM7, CEACAMP10, CEBPA, CEBPA-DT, CEBPB, CEBPB-AS1, CEBPG, CEBPZ, CECR2, CELA2B, CELA3B,
CELF1, CELF3, CELF4, CELF5, CELF6, CELSR1, CELSR2, CELSR3, CEMIP, CEMP1, CENATAC, CENPA, CENPB, CENPBD1P, CENPC, CENPE, CENPF, CENPH, CENPI, CENPK, CENPL, CENPM, CENPN, CENPNP1, CENPP,
CENPQ, CENPS, CENPS-CORT, CENPT, CENPU, CENPUP2, CENPV, CENPW, CENPX, CEP104, CEP112, CEP120, CEP126, CEP128, CEP131, CEP135, CEP15, CEP152, CEP162, CEP164, CEP170, CEP19, CEP192, CEP20, CEP250,
CEP290, CEP295, CEP295NL, CEP350, CEP41, CEP43, CEP44, CEP55, CEP57, CEP57L1, CEP63, CEP68, CEP70, CEP72, CEP76, CEP78, CEP83, CEP83-DT, CEP85, CEP85L, CEP89, CEP95, CEP97, CEPT1, CERCAM,
CERK, CERKL, CERS1, CERS2, CERS4, CERS5, CERS6, CERS6-AS1, CERT1, CES2, CES3, CES4A, CES5A, CETN2, CETN3, CETN3-AS1, CFAP107, CFAP119, CFAP126, CFAP144, CFAP157, CFAP161, CFAP184, CFAP20, CFAP206,
CFAP20DC, CFAP221, CFAP251, CFAP263, CFAP298, CFAP298-TCP10L, CFAP36, CFAP410, CFAP418, CFAP43, CFAP46, CFAP52, CFAP53, CFAP54, CFAP57, CFAP58, CFAP58-DT, CFAP61, CFAP65, CFAP65-AS1, CFAP68, CFAP69, CFAP70, CFAP73, CFAP74,
CFAP92, CFAP97, CFAP97D1, CFAP99, CFB, CFD, CFDP1, CFH, CFI, CFL1, CFL1P1, CFL2, CFLAR, CFLAR-AS1, CGB1, CGB2, CGB7, CGGBP1, CGN, CGNL1, CGREF1, CGRRF1, CH25H, CHAC1, CHADL,
CHAF1A, CHAF1B, CHAMP1, CHCHD1, CHCHD10, CHCHD2, CHCHD2P1, CHCHD3, CHCHD4, CHCHD6, CHCHD7, CHCT1, CHD1, CHD1L, CHD2, CHD3, CHD4, CHD5, CHD6, CHD7, CHD8, CHD9, CHDH, CHEK1, CHEK2,
CHERP, CHFR, CHGA, CHI3L1, CHIC1, CHIC2, CHID1, CHIT1, CHKA, CHKB, CHKB-CPT1B, CHKB-DT, CHLSN, CHML, CHMP1A, CHMP1B, CHMP3, CHMP4A, CHMP4B, CHMP4C, CHMP5, CHMP6, CHMP7, CHN1, CHN2,
CHP1, CHPF, CHPF2, CHRAC1, CHRD, CHRDL2, CHRM3, CHRNA2, CHRNA3, CHRNA5, CHRNA6, CHRNA7, CHROMR, CHST10, CHST11, CHST12, CHST15, CHST2, CHST6, CHST9, CHSY1, CHSY3, CHTF18, CHTF8, CHTOP,
CHUK, CHURC1, CHURC1-FNTB, CIAO1, CIAO2A, CIAO2B, CIAO3, CIAPIN1, CIART, CIB1, CIB2, CIB3, CIB4, CIBAR1, CIBAR1-DT, CIBAR2, CIC, CIDEB, CIDECP1, CIITA, CILK1, CILP2, CIMAP1B, CIMAP1D, CIMAP3,
CIMIP2B, CIMIP2C, CIMIP5, CIMIP6, CINP, CIP2A, CIPC, CIRBP, CIRBP-AS1, CIROP, CIROZ, CIRSR, CISD1, CISD2, CISD3, CISH, CISTR, CIT, CITED1, CITED2, CITED4, CIZ1, CKAP2, CKAP2-DT, CKAP2L,
CKAP4, CKAP5, CKB, CKLF, CKMT2, CKMT2-AS1, CKS1B, CKS2, CLASP1, CLASP2, CLBA1, CLCC1, CLCN2, CLCN3, CLCN4, CLCN5, CLCN6, CLCN7, CLDN11, CLDN12, CLDN14, CLDN14-AS1, CLDN15, CLDN23, CLDN4,
CLDN5, CLDN6, CLDN9, CLDND1, CLDND2, CLEC16A, CLEC19A, CLEC3A, CLEC4C, CLEC4G, CLGN, CLHC1, CLIC1, CLIC4, CLIC5, CLIP2, CLIP3, CLIP4, CLK1, CLK2, CLK3, CLK4, CLLU1-AS1, CLMN, CLN3,
CLN6, CLN8, CLN8-AS1, CLNS1A, CLOCK, CLP1, CLPB, CLPP, CLPSL1, CLPSL2, CLPTM1, CLPTM1L, CLPX, CLSPN, CLSTN1, CLSTN2, CLSTN3, CLTA, CLTB, CLTC, CLTCL1, CLU, CLUH, CLUHP3, CLUL1,
CLYBL, CMBL, CMC1, CMC2, CMIP, CMKLR1, CMPK1, CMPK2, CMTM3, CMTM4, CMTM7, CMTM8, CMTR1, CNBD2, CNBP, CNDP2, CNEP1R1, CNGA1, CNGA4, CNGB1, CNIH1, CNIH2, CNIH3, CNKSR3, CNN1,
CNN2, CNN3, CNNM1, CNNM2, CNNM3, CNNM4, CNOT1, CNOT11, CNOT12, CNOT3, CNOT6, CNOT6L, CNOT7, CNOT8, CNP, CNPPD1, CNPY1, CNPY2, CNPY4, CNR2, CNST, CNTD1, CNTN1, CNTN2, CNTNAP1,
CNTNAP2, CNTNAP5, CNTNAP5-DT, CNTRL, CNTROB, COA1, COA3, COA4, COA5, COA6, COA6-AS1, COA7, COA8, COASY, COCH, COG1, COG2, COG3, COG4, COG5, COG8, COIL, COL14A1, COL15A1, COL16A1,
COL17A1, COL18A1, COL19A1, COL1A1, COL21A1, COL25A1, COL25A1-DT, COL26A1, COL27A1, COL4A2, COL4A3, COL4A5, COL4A6, COL5A1, COL6A1, COL6A4P1, COL6A5, COL8A2, COL9A2, COL9A3, COLEC11, COLGALT1, COMMD1, COMMD2, COMMD3,
COMMD5, COMMD5P1, COMMD6, COMMD7, COMMD8, COMMD9, COMT, COMTD1, COP1, COPB1, COPB2, COPB2-DT, COPE, COPG1, COPG2, COPRS, COPS2, COPS3, COPS4, COPS5, COPS6, COPS7A, COPS7B, COPS8, COPS8-DT,
COPS9, COPZ1, COPZ2, COQ10A, COQ10B, COQ2, COQ5, COQ6, COQ7, COQ7-DT, COQ8A, COQ8B, COQ9, CORIN, CORO1A, CORO1B, CORO1C, CORO2A, CORO6, CORO7, CORO7-PAM16, COSMOC, COTL1, COX10, COX10-DT,
COX11, COX14, COX15, COX16, COX19, COX20, COX4I1, COX5A, COX5B, COX6A1, COX6A2, COX6B1, COX6B2, COX6CP12, COX6CP5, COX6CP7, COX7A2, COX7A2L, COX7B, COX7C, COX8A, COX8C, COXFA4, COXFA4L3, CP,
CPA3, CPA5, CPAMD8, CPAP, CPB2, CPD, CPEB1, CPEB1-AS1, CPEB2, CPEB2-DT, CPEB4, CPED1, CPLANE1, CPLANE2, CPLX1, CPLX2, CPM, CPN1, CPN2, CPNE1, CPNE2, CPNE4, CPNE5, CPNE7, CPNE8,
CPNE9, CPOX, CPPED1, CPQ, CPS1, CPSF1, CPSF3, CPSF4, CPSF4L, CPSF6, CPSF7, CPT1A, CPT1B, CPT1C, CPTP, CPVL, CR1L, CRACR2A, CRACR2B, CRADD, CRADD-AS1, CRAMP1, CRAT, CRB2, CRBN,
CREB1, CREB3, CREB3L1, CREB3L2, CREB3L3, CREB3L4, CREB5, CREBBP, CREBL2, CREBRF, CREBZF, CREG1, CREG2, CRELD1, CRELD2, CREM, CRHR1, CRHR2, CRIM1, CRIM1-DT, CRIP1, CRIP1P3, CRIP2, CRIP3, CRIPT,
CRIPTO, CRISPLD2, CRK, CRKL, CRLF1, CRLF3, CRLS1, CROCC, CROCC2, CROCCP2, CROCCP3, CROT, CRPPA, CRPPA-AS1, CRTAP, CRTC1, CRTC3, CRTC3-AS1, CRX, CRY1, CRY2, CRYBB1, CRYBB2P1, CRYBB3, CRYBG1,
CRYBG2, CRYBG3, CRYGN, CRYL1, CRYM, CRYZ, CRYZL1, CRYZL2P, CRYZL2P-SEC16B, CS, CSAD, CSAG1, CSAG4, CSDC2, CSDE1, CSE1L-DT, CSF2, CSF3, CSF3R, CSGALNACT1-AS1, CSGALNACT2, CSGALNACT2-DT, CSGALNACT2P1, CSH1, CSHL1,
CSK, CSKMT, CSMD3, CSNK1A1, CSNK1D, CSNK1E, CSNK1G2, CSNK1G3, CSNK2A1, CSNK2A2, CSNK2B, CSPG5, CSPP1, CSRNP1, CSRNP2, CSRNP3, CSRP1, CSRP1-AS1, CSRP2, CST1, CST4, CST6, CST7, CST9, CSTB,
CSTF1, CSTF3, CSTF3-DT, CSTPP1, CT47C1, CT55, CT62, CT66, CT75, CTAGE1, CTAGE13P, CTB-30L5.1, CTBP1, CTBP1-DT, CTBP2, CTBS, CTC1, CTCF, CTCFL, CTDNEP1, CTDP1, CTDP1-DT, CTDSP1, CTDSP2, CTDSPL,
CTDSPL2, CTF1, CTH, CTHRC1, CTIF, CTNNA1, CTNNA1-AS1, CTNNA2, CTNNAL1, CTNNB1, CTNNBIP1, CTNNBIP1-AS1, CTNNBL1, CTNND1, CTNND2, CTNS, CTPS1, CTR9, CTRC, CTSA, CTSB, CTSC, CTSD, CTSF, CTSH,
CTSO, CTSV, CTSW, CTTN, CTTNBP2, CTTNBP2NL, CTU1, CTU2, CU104787.1, CUEDC1, CUEDC2, CUL1, CUL2, CUL3, CUL4A, CUL4B, CUL5, CUL7, CUL9, CUTA, CUTALP, CUTC, CUX1, CWC15, CWC22,
CWC25, CWC27, CWF19L1, CWF19L2, CX3CL1, CXADR, CXCL12, CXCL2, CXCR2, CXorf38, CXXC5, CYB561, CYB561A3, CYB561D1, CYB5A, CYB5B, CYB5D1, CYB5D2, CYB5R1, CYB5R3, CYB5R4, CYB5R5, CYBC1, CYBRD1, CYC1,
CYCS, CYFIP1, CYFIP2, CYGB, CYLD, CYLD-AS1, CYP1A1, CYP1B1-AS1, CYP20A1, CYP24A1, CYP26B1, CYP27A1, CYP2AB1P, CYP2E1, CYP2R1, CYP2S1, CYP2U1, CYP2U1-AS1, CYP2W1, CYP39A1, CYP46A1, CYP4B1, CYP4F11, CYP4F12, CYP4F2,
CYP4F22, CYP4F3, CYP4V2, CYP4Z1, CYP51A1, CYP51A1-AS1, CYREN, CYRIB, CYSRT1, CYSTM1, CYTH1, CYTH2, CYTH3, CYTH4, D2HGDH, DAAM1, DAAM2-AS1, DAB1, DAB2, DAB2IP, DACH1, DACH2, DACT2, DACT3, DACT3-AS1,
DAD1, DAG1, DAGLA, DAGLB, DALRD3, DANCR, DAO, DAP, DAP-DT, DAP3, DAPK1, DAPK2, DAPK3, DARS1, DARS1-AS1, DAW1, DAXX, DAZAP1, DAZAP2, DBF4, DBF4B, DBI, DBIL5P, DBN1, DBNDD1,
DBNDD2, DBNL, DBP, DBR1, DBT, DCAF1, DCAF11, DCAF12, DCAF13, DCAF15, DCAF16, DCAF17, DCAF4, DCAF5, DCAF6, DCAF7, DCAF8, DCAKD, DCBLD1, DCBLD2, DCDC1, DCHS2, DCK, DCLRE1A, DCLRE1B,
DCLRE1C, DCP1A, DCP1B, DCP2, DCPH1, DCTD, DCTN1, DCTN2, DCTN3, DCTN4, DCTN5, DCTN6, DCTN6-DT, DCTPP1, DCUN1D1, DCUN1D2, DCUN1D3, DCUN1D4, DCUN1D5, DCXR, DCXR-DT, DDA1, DDB1, DDB2, DDC,
DDHD2, DDI2, DDIAS, DDIT3, DDIT4, DDIT4-AS1, DDN, DDOST, DDR1, DDX1, DDX10, DDX11, DDX11-AS1, DDX11L10, DDX11L17, DDX11L2, DDX11L5, DDX17, DDX18, DDX19A, DDX19B, DDX23, DDX24, DDX25, DDX27,
DDX31, DDX39A, DDX39B, DDX3P2, DDX3X, DDX3Y, DDX4, DDX41, DDX42, DDX47, DDX49, DDX5, DDX50, DDX51, DDX52, DDX54, DDX55, DDX56, DDX59, DDX59-AS1, DDX6, DDX60L, DEAF1, DECR2, DEDD,
DEDD2, DEF8, DEFB1, DEFB121, DEFB122, DEFB124, DEGS1, DEK, DELE1, DEMA1, DENND10, DENND1A, DENND1B, DENND1C, DENND2A, DENND2B, DENND2C, DENND3, DENND3-AS1, DENND4A, DENND4B, DENND4C, DENND5B, DENND5B-AS1, DENND6A,
DENND6A-DT, DENR, DEPDC1, DEPDC1-AS1, DEPDC1B, DEPDC5, DEPDC7, DEPP1, DEPTOR, DERA, DERL1, DERL2, DERL3, DES, DESI1, DESI2, DET1, DEUP1, DEXI, DFFA, DFFB, DGAT1, DGAT2, DGAT2-DT, DGCR2,
DGCR6L, DGCR8, DGKA, DGKD, DGKE, DGKI, DGKK, DGKQ, DGKZ, DGLUCY, DGUOK, DGUOK-AS1, DHCR24, DHCR7, DHCR7-DT, DHDDS, DHDH, DHFR, DHFR2, DHH-AS1, DHODH, DHPS, DHRS1, DHRS11, DHRS13,
DHRS2, DHRS3, DHRS4-AS1, DHRS4L2, DHRS7, DHRS7B, DHRS7C, DHTKD1, DHX15, DHX16, DHX29, DHX30, DHX32, DHX33, DHX34, DHX35, DHX37, DHX38, DHX57, DHX58, DHX8, DHX9, DIABLO, DIAPH1, DIAPH1-AS1,
DIAPH2, DIAPH2-AS1, DIAPH3, DICER1, DICER1-AS1, DIDO1, DIMT1, DIO1, DIP2A, DIP2B, DIPK1A, DIPK1B, DIPK2A, DIRAS1, DIRC3, DIS3, DIS3L, DIS3L-AS1, DIS3L2, DISP1, DISP2, DISP3, DIXDC1, DKC1, DKFZP434A062,
DKK1, DKK3, DKKL1, DLC1, DLD, DLEU2, DLG1, DLG1-AS1, DLG2, DLG3, DLG4, DLGAP1-AS6, DLGAP4, DLGAP4-AS1, DLGAP5, DLK2, DLL1, DLL3, DLL4, DLX1, DLX2, DLX2-DT, DLX3, DLX4, DLX6,
DMAC2, DMAC2L, DMAP1, DMD, DMGDH, DMKN, DMPK, DMRT2, DMRTC2, DMTF1, DMTF1-AS1, DMTN, DMWD, DMXL1, DMXL2, DNA2, DNAAF1, DNAAF10, DNAAF3, DNAAF4, DNAAF4-CCPG1, DNAAF5, DNAAF6, DNAAF8, DNAH1,
DNAH10, DNAH11, DNAH14, DNAH2, DNAH6, DNAI1, DNAI3, DNAI4, DNAI7, DNAJA1, DNAJA2, DNAJA2-DT, DNAJA3, DNAJB1, DNAJB11, DNAJB12, DNAJB13, DNAJB14, DNAJB2, DNAJB4, DNAJB5, DNAJB5-DT, DNAJB6P1, DNAJB9, DNAJC1,
DNAJC10, DNAJC11, DNAJC12, DNAJC13, DNAJC14, DNAJC16, DNAJC17, DNAJC18, DNAJC19, DNAJC21, DNAJC22, DNAJC24, DNAJC27, DNAJC27-AS1, DNAJC3, DNAJC3-DT, DNAJC30, DNAJC4, DNAJC5, DNAJC6, DNAJC7, DNAJC8, DNAJC9, DNAJC9-AS1, DNAL4,
DNALI1, DNASE1L1, DNASE1L3, DNER, DNHD1, DNLZ, DNM1, DNM1L, DNM1P46, DNM2, DNMT1, DNMT3A, DNMT3B, DNPEP, DNPEP-AS1, DNPH1, DNTTIP1, DNTTIP2, DOC2A, DOC2B, DOCK10, DOCK2, DOCK4, DOCK5, DOCK6,
DOCK7, DOCK7-DT, DOCK8, DOCK8-AS1, DOHH, DOK1, DOK4, DOK6, DOK7, DOLK, DOLPP1, DONSON, DOP1B, DORIP1, DOT1L, DPAGT1, DPCD, DPEP1, DPF1, DPF2, DPF3, DPH1, DPH2, DPH3, DPH3P2,
DPH5, DPH5-DT, DPH6, DPH6-DT, DPH7, DPM1, DPM2, DPM3, DPP10, DPP10-AS1, DPP3, DPP4, DPP7, DPP8, DPP9, DPY19L1, DPY19L2, DPY19L2P3, DPY19L3, DPY19L3-DT, DPY19L4, DPY30, DPYSL2, DPYSL5, DQX1,
DR1, DRAM1, DRAM2, DRAP1, DRC10, DRC12, DRC2, DRC3, DRC4, DRC5, DRC7, DRC8, DRC9, DRG1, DRG2, DROSHA, DSCAML1, DSCC1, DSCR4, DSCR8, DSE, DSEL, DSEL-AS1, DSG1-AS1, DSG2,
DSP, DST, DSTN, DTD1, DTD1-AS1, DTD2, DTL, DTNA, DTNB, DTNBP1, DTWD1, DTWD2, DTX1, DTX4, DTYMK, DUS1L, DUS2, DUS3L, DUS4L, DUSP1, DUSP10, DUSP13B, DUSP14, DUSP16, DUSP19,
DUSP22, DUSP23, DUSP28, DUSP3, DUSP4, DUSP5, DUSP6, DUSP7, DUSP8, DUSP9, DUT, DUT-AS1, DVL2, DVL3, DXO, DYM, DYNC1H1, DYNC1I1, DYNC1I2, DYNC1LI2, DYNC1LI2-DT, DYNC2H1, DYNC2I1, DYNC2I2, DYNLL1,
DYNLL2, DYNLL2-DT, DYNLRB1, DYNLT1, DYNLT2, DYNLT2B, DYNLT3, DYRK1A, DYRK1B, DYRK2, DYRK3, DYRK3-AS1, DYRK4, DYSF, DZANK1, DZIP1, DZIP3, E2F1, E2F2, E2F3, E2F3-IT1, E2F4, E2F5, E2F6, E2F7,
E2F8, E4F1, EAF2, EAPP, EARS2, EBAG9, EBF1, EBF2, EBF3, EBF4, EBLN3P, EBNA1BP2, EBP, EBPL, ECD, ECE1, ECE1-AS1, ECE2, ECH1, ECHDC2, ECHDC3, ECHS1, ECI1, ECI2, ECI2-DT,
ECM1, ECPAS, ECSIT, ECT2, EDA, EDA2R, EDAR, EDC3, EDC4, EDDM13, EDDM3A, EDEM1, EDEM3, EDF1, EDN1, EDN2, EDRF1, EDRF1-DT, EEA1, EED, EEF1A1, EEF1A1P23, EEF1A1P45, EEF1A1P8, EEF1D,
EEF1DP2, EEF1E1, EEF1G, EEF2, EEF2K, EEF2KMT, EEFSEC, EEIG1, EEIG2, EEPD1, EFCAB10, EFCAB10-AS1, EFCAB11, EFCAB12, EFCAB13, EFCAB14, EFCAB6, EFCAB6-DT, EFCAB7, EFCC1, EFEMP2, EFHB, EFHC1, EFHD1, EFHD2,
EFNA1, EFNA3, EFNA4, EFNA4-EFNA3, EFNB1, EFNB2, EFNB3, EFR3A, EFR3B, EGFL7, EGLN2, EGLN3, EGOT, EGR1, EGR4, EHBP1, EHBP1-AS1, EHBP1L1, EHD1, EHD2, EHD3, EHD4, EHHADH, EHMT1, EHMT2,
EI24, EID1, EIF1, EIF1AD, EIF1AX, EIF1P5, EIF2A, EIF2AK1, EIF2AK2, EIF2AK3, EIF2AK3-DT, EIF2AK4, EIF2B1, EIF2B2, EIF2B3, EIF2B4, EIF2B5, EIF2D, EIF2S1, EIF2S2, EIF2S3, EIF3B, EIF3D, EIF3E, EIF3F,
EIF3G, EIF3H, EIF3I, EIF3J, EIF3J-DT, EIF3K, EIF3L, EIF3M, EIF4A1, EIF4A2, EIF4A3, EIF4B, EIF4E, EIF4E1B, EIF4E3, EIF4EBP2, EIF4ENIF1, EIF4G1, EIF4G2, EIF4G3, EIF4H, EIF5, EIF5A, EIF5A2, EIF5B,
EIF6, EIPR1, ELAC1, ELAC2, ELANE, ELAPOR2, ELAVL1, ELAVL2, ELF2, ELF3, ELF5, ELFN1, ELFN2, ELK1, ELK3, ELK4, ELL, ELL2, ELMO1, ELMO2, ELMO3, ELMOD2, ELMOD3, ELN, ELN-AS1,
ELOA, ELOA-AS1, ELOAP1, ELOC, ELOVL1, ELOVL2, ELOVL2-AS1, ELOVL3, ELOVL5, ELOVL6, ELOVL7, ELP1, ELP2, ELP3, ELP4, ELP5, ELP6, EMBP1, EMC1, EMC1-AS1, EMC10, EMC2, EMC3, EMC6, EMC7,
EMC8, EMC9, EMD, EME1, EME2, EMG1, EMG1-1, EMID1, EMILIN1, EMILIN2, EML1, EML2, EML3, EML5, EML6, EMP1, EMP2, EMP3, EMSY, EMSY-DT, EMX1, EMX2, EMX2OS, EN1, EN2,
EN2-DT, ENAH, ENAM, ENC1, ENDOG, ENDOV, ENG, ENGASE, ENHO, ENKD1, ENKUR, ENO1, ENO1-AS1, ENO2, ENO3, ENO4, ENOPH1, ENOSF1, ENOX2, ENPP1, ENPP2, ENPP3, ENPP4, ENPP5, ENSA,
ENSG00000004866, ENSG00000063587, ENSG00000064489, ENSG00000100101, ENSG00000105694, ENSG00000105889, ENSG00000111671, ENSG00000111780, ENSG00000111850, ENSG00000115239, ENSG00000116957, ENSG00000120341, ENSG00000120709, ENSG00000124224, ENSG00000124593, ENSG00000130703, ENSG00000133961, ENSG00000139323, ENSG00000140650, ENSG00000141858, ENSG00000141979, ENSG00000142539, ENSG00000144785, ENSG00000145075, ENSG00000145979,
ENSG00000146147, ENSG00000151067, ENSG00000151327, ENSG00000152926, ENSG00000154874, ENSG00000156273, ENSG00000158169, ENSG00000158482, ENSG00000158747, ENSG00000159216, ENSG00000159239, ENSG00000162840, ENSG00000163156, ENSG00000163602, ENSG00000164053, ENSG00000165121, ENSG00000166272, ENSG00000166984, ENSG00000167774, ENSG00000168852, ENSG00000169084, ENSG00000169093, ENSG00000170089, ENSG00000170919, ENSG00000171483,
ENSG00000171570, ENSG00000171714, ENSG00000172014, ENSG00000173366, ENSG00000173810, ENSG00000174840, ENSG00000175170, ENSG00000176654, ENSG00000176700, ENSG00000177337, ENSG00000177418, ENSG00000178081, ENSG00000178636, ENSG00000178734, ENSG00000178882, ENSG00000179082, ENSG00000179141, ENSG00000180015, ENSG00000180071, ENSG00000180105, ENSG00000180385, ENSG00000181222, ENSG00000181741, ENSG00000182621, ENSG00000182912,
ENSG00000183514, ENSG00000183674, ENSG00000184068, ENSG00000184220, ENSG00000185168, ENSG00000185834, ENSG00000186184, ENSG00000186301, ENSG00000186369, ENSG00000186854, ENSG00000187172, ENSG00000188002, ENSG00000188185, ENSG00000188223, ENSG00000188365, ENSG00000188459, ENSG00000188460, ENSG00000188850, ENSG00000196096, ENSG00000196114, ENSG00000196295, ENSG00000196301, ENSG00000196605, ENSG00000196826, ENSG00000196951,
ENSG00000197099, ENSG00000197182, ENSG00000197536, ENSG00000197912, ENSG00000197943, ENSG00000198106, ENSG00000198211, ENSG00000198948, ENSG00000199975, ENSG00000200084, ENSG00000202360, ENSG00000203321, ENSG00000203497, ENSG00000203546, ENSG00000203709, ENSG00000203761, ENSG00000203804, ENSG00000204055, ENSG00000204060, ENSG00000204121, ENSG00000204183, ENSG00000204188, ENSG00000204529, ENSG00000204685, ENSG00000204709,
ENSG00000204860, ENSG00000204872, ENSG00000204894, ENSG00000205215, ENSG00000205266, ENSG00000205312, ENSG00000205360, ENSG00000205464, ENSG00000205534, ENSG00000205794, ENSG00000206120, ENSG00000206145, ENSG00000206417, ENSG00000206549, ENSG00000206828, ENSG00000212127, ENSG00000212541, ENSG00000212978, ENSG00000212994, ENSG00000213025, ENSG00000213026, ENSG00000213046, ENSG00000213131, ENSG00000213160, ENSG00000213174,
ENSG00000213484, ENSG00000213587, ENSG00000213730, ENSG00000213778, ENSG00000213888, ENSG00000213904, ENSG00000213999, ENSG00000214106, ENSG00000214189, ENSG00000214265, ENSG00000214283, ENSG00000214433, ENSG00000214439, ENSG00000214465, ENSG00000214646, ENSG00000214796, ENSG00000214807, ENSG00000215006, ENSG00000215067, ENSG00000215120, ENSG00000215124, ENSG00000215146, ENSG00000215154, ENSG00000215380, ENSG00000215381,
ENSG00000215440, ENSG00000215447, ENSG00000215483, ENSG00000215785, ENSG00000215790, ENSG00000215838, ENSG00000215871, ENSG00000215878, ENSG00000216316, ENSG00000216331, ENSG00000216412, ENSG00000216519, ENSG00000216560, ENSG00000216775, ENSG00000217801, ENSG00000217862, ENSG00000218018, ENSG00000218586, ENSG00000218617, ENSG00000218902, ENSG00000218986, ENSG00000219150, ENSG00000219222, ENSG00000219375, ENSG00000219565,
ENSG00000219926, ENSG00000220347, ENSG00000220412, ENSG00000220666, ENSG00000220804, ENSG00000222448, ENSG00000222604, ENSG00000223349, ENSG00000223375, ENSG00000223398, ENSG00000223403, ENSG00000223458, ENSG00000223473, ENSG00000223475, ENSG00000223478, ENSG00000223503, ENSG00000223508, ENSG00000223516, ENSG00000223620, ENSG00000223635, ENSG00000223653, ENSG00000223669, ENSG00000223714, ENSG00000223716, ENSG00000223725,
ENSG00000223734, ENSG00000223745, ENSG00000223797, ENSG00000223813, ENSG00000223920, ENSG00000223935, ENSG00000223946, ENSG00000224063, ENSG00000224086, ENSG00000224093, ENSG00000224100, ENSG00000224126, ENSG00000224129, ENSG00000224157, ENSG00000224260, ENSG00000224273, ENSG00000224277, ENSG00000224311, ENSG00000224322, ENSG00000224323, ENSG00000224337, ENSG00000224358, ENSG00000224366, ENSG00000224367, ENSG00000224460,
ENSG00000224465, ENSG00000224505, ENSG00000224510, ENSG00000224566, ENSG00000224611, ENSG00000224616, ENSG00000224647, ENSG00000224680, ENSG00000224786, ENSG00000224807, ENSG00000224822, ENSG00000224897, ENSG00000224988, ENSG00000224993, ENSG00000225046, ENSG00000225055, ENSG00000225066, ENSG00000225138, ENSG00000225173, ENSG00000225216, ENSG00000225234, ENSG00000225264, ENSG00000225329, ENSG00000225333, ENSG00000225413,
ENSG00000225442, ENSG00000225446, ENSG00000225506, ENSG00000225511, ENSG00000225521, ENSG00000225585, ENSG00000225675, ENSG00000225690, ENSG00000225695, ENSG00000225727, ENSG00000225746, ENSG00000225779, ENSG00000225806, ENSG00000225807, ENSG00000225850, ENSG00000225914, ENSG00000225931, ENSG00000225969, ENSG00000225971, ENSG00000225981, ENSG00000226038, ENSG00000226148, ENSG00000226200, ENSG00000226239, ENSG00000226243,
ENSG00000226314, ENSG00000226339, ENSG00000226355, ENSG00000226386, ENSG00000226419, ENSG00000226435, ENSG00000226445, ENSG00000226465, ENSG00000226466, ENSG00000226510, ENSG00000226570, ENSG00000226747, ENSG00000226803, ENSG00000226818, ENSG00000226819, ENSG00000226853, ENSG00000226856, ENSG00000226864, ENSG00000226886, ENSG00000226912, ENSG00000226938, ENSG00000226944, ENSG00000226945, ENSG00000226954, ENSG00000226965,
ENSG00000226986, ENSG00000227008, ENSG00000227028, ENSG00000227036, ENSG00000227110, ENSG00000227141, ENSG00000227236, ENSG00000227271, ENSG00000227295, ENSG00000227382, ENSG00000227398, ENSG00000227482, ENSG00000227492, ENSG00000227505, ENSG00000227541, ENSG00000227543, ENSG00000227589, ENSG00000227671, ENSG00000227685, ENSG00000227702, ENSG00000227775, ENSG00000227776, ENSG00000227790, ENSG00000227799, ENSG00000227814,
ENSG00000227838, ENSG00000227864, ENSG00000227953, ENSG00000227971, ENSG00000228002, ENSG00000228015, ENSG00000228034, ENSG00000228043, ENSG00000228044, ENSG00000228065, ENSG00000228125, ENSG00000228141, ENSG00000228144, ENSG00000228175, ENSG00000228195, ENSG00000228242, ENSG00000228265, ENSG00000228274, ENSG00000228285, ENSG00000228288, ENSG00000228293, ENSG00000228323, ENSG00000228327, ENSG00000228340, ENSG00000228350,
ENSG00000228393, ENSG00000228404, ENSG00000228432, ENSG00000228485, ENSG00000228589, ENSG00000228616, ENSG00000228624, ENSG00000228657, ENSG00000228695, ENSG00000228709, ENSG00000228750, ENSG00000228776, ENSG00000228782, ENSG00000228791, ENSG00000228801, ENSG00000228827, ENSG00000228839, ENSG00000228848, ENSG00000228909, ENSG00000228917, ENSG00000228918, ENSG00000229115, ENSG00000229140, ENSG00000229167, ENSG00000229291,
ENSG00000229299, ENSG00000229303, ENSG00000229334, ENSG00000229349, ENSG00000229365, ENSG00000229401, ENSG00000229497, ENSG00000229498, ENSG00000229511, ENSG00000229539, ENSG00000229582, ENSG00000229590, ENSG00000229595, ENSG00000229666, ENSG00000229672, ENSG00000229703, ENSG00000229715, ENSG00000229749, ENSG00000229766, ENSG00000229840, ENSG00000229862, ENSG00000229892, ENSG00000229947, ENSG00000229989, ENSG00000230051,
ENSG00000230079, ENSG00000230084, ENSG00000230091, ENSG00000230104, ENSG00000230124, ENSG00000230138, ENSG00000230142, ENSG00000230157, ENSG00000230170, ENSG00000230182, ENSG00000230185, ENSG00000230201, ENSG00000230204, ENSG00000230212, ENSG00000230216, ENSG00000230258, ENSG00000230310, ENSG00000230337, ENSG00000230400, ENSG00000230438, ENSG00000230485, ENSG00000230526, ENSG00000230530, ENSG00000230555, ENSG00000230570,
ENSG00000230641, ENSG00000230658, ENSG00000230668, ENSG00000230695, ENSG00000230769, ENSG00000230832, ENSG00000230866, ENSG00000230882, ENSG00000230953, ENSG00000230955, ENSG00000231005, ENSG00000231031, ENSG00000231113, ENSG00000231154, ENSG00000231158, ENSG00000231160, ENSG00000231162, ENSG00000231187, ENSG00000231188, ENSG00000231206, ENSG00000231207, ENSG00000231210, ENSG00000231294, ENSG00000231304, ENSG00000231369,
ENSG00000231441, ENSG00000231471, ENSG00000231547, ENSG00000231622, ENSG00000231684, ENSG00000231702, ENSG00000231703, ENSG00000231728, ENSG00000231770, ENSG00000231793, ENSG00000231802, ENSG00000231840, ENSG00000231881, ENSG00000231933, ENSG00000231991, ENSG00000232022, ENSG00000232098, ENSG00000232104, ENSG00000232105, ENSG00000232135, ENSG00000232352, ENSG00000232354, ENSG00000232355, ENSG00000232412, ENSG00000232474,
ENSG00000232480, ENSG00000232504, ENSG00000232675, ENSG00000232783, ENSG00000232874, ENSG00000232901, ENSG00000232909, ENSG00000233008, ENSG00000233038, ENSG00000233044, ENSG00000233058, ENSG00000233081, ENSG00000233098, ENSG00000233203, ENSG00000233246, ENSG00000233270, ENSG00000233292, ENSG00000233328, ENSG00000233487, ENSG00000233509, ENSG00000233547, ENSG00000233613, ENSG00000233639, ENSG00000233643, ENSG00000233656,
ENSG00000233695, ENSG00000233720, ENSG00000233780, ENSG00000233825, ENSG00000233836, ENSG00000233846, ENSG00000233937, ENSG00000234025, ENSG00000234142, ENSG00000234193, ENSG00000234233, ENSG00000234279, ENSG00000234323, ENSG00000234345, ENSG00000234350, ENSG00000234356, ENSG00000234391, ENSG00000234397, ENSG00000234477, ENSG00000234494, ENSG00000234509, ENSG00000234571, ENSG00000234678, ENSG00000234685, ENSG00000234688,
ENSG00000234770, ENSG00000234816, ENSG00000234928, ENSG00000235084, ENSG00000235101, ENSG00000235105, ENSG00000235151, ENSG00000235214, ENSG00000235371, ENSG00000235415, ENSG00000235416, ENSG00000235501, ENSG00000235586, ENSG00000235616, ENSG00000235645, ENSG00000235790, ENSG00000235813, ENSG00000235924, ENSG00000235937, ENSG00000235997, ENSG00000236005, ENSG00000236008, ENSG00000236021, ENSG00000236053, ENSG00000236146,
ENSG00000236153, ENSG00000236164, ENSG00000236200, ENSG00000236255, ENSG00000236269, ENSG00000236307, ENSG00000236349, ENSG00000236352, ENSG00000236408, ENSG00000236414, ENSG00000236478, ENSG00000236514, ENSG00000236519, ENSG00000236527, ENSG00000236542, ENSG00000236591, ENSG00000236617, ENSG00000236681, ENSG00000236763, ENSG00000236773, ENSG00000236816, ENSG00000236827, ENSG00000236861, ENSG00000236867, ENSG00000236894,
ENSG00000236944, ENSG00000237021, ENSG00000237054, ENSG00000237073, ENSG00000237126, ENSG00000237166, ENSG00000237193, ENSG00000237276, ENSG00000237298, ENSG00000237301, ENSG00000237351, ENSG00000237352, ENSG00000237419, ENSG00000237436, ENSG00000237453, ENSG00000237499, ENSG00000237555, ENSG00000237585, ENSG00000237746, ENSG00000237753, ENSG00000237775, ENSG00000237854, ENSG00000237864, ENSG00000237879, ENSG00000237945,
ENSG00000237956, ENSG00000237978, ENSG00000237980, ENSG00000237987, ENSG00000238045, ENSG00000238139, ENSG00000238150, ENSG00000238164, ENSG00000238166, ENSG00000238168, ENSG00000238221, ENSG00000238287, ENSG00000238290, ENSG00000238344, ENSG00000239203, ENSG00000239345, ENSG00000239523, ENSG00000239569, ENSG00000239809, ENSG00000239899, ENSG00000239911, ENSG00000239969, ENSG00000239985, ENSG00000240006, ENSG00000240050,
ENSG00000240063, ENSG00000240122, ENSG00000240180, ENSG00000240429, ENSG00000240524, ENSG00000240562, ENSG00000240790, ENSG00000240875, ENSG00000241102, ENSG00000241146, ENSG00000241385, ENSG00000241464, ENSG00000241947, ENSG00000241965, ENSG00000242073, ENSG00000242162, ENSG00000242242, ENSG00000242272, ENSG00000242337, ENSG00000242390, ENSG00000242675, ENSG00000242683, ENSG00000242686, ENSG00000243024, ENSG00000243243,
ENSG00000243403, ENSG00000243479, ENSG00000243491, ENSG00000243584, ENSG00000243705, ENSG00000243766, ENSG00000243864, ENSG00000243993, ENSG00000244009, ENSG00000244036, ENSG00000244153, ENSG00000244159, ENSG00000244300, ENSG00000244310, ENSG00000244513, ENSG00000244559, ENSG00000244560, ENSG00000244573, ENSG00000244619, ENSG00000244627, ENSG00000244649, ENSG00000244668, ENSG00000244879, ENSG00000245059, ENSG00000245322,
ENSG00000245330, ENSG00000245468, ENSG00000245526, ENSG00000245552, ENSG00000245694, ENSG00000245750, ENSG00000245768, ENSG00000245904, ENSG00000245910, ENSG00000245958, ENSG00000246095, ENSG00000246250, ENSG00000246263, ENSG00000246334, ENSG00000246560, ENSG00000246851, ENSG00000246889, ENSG00000246982, ENSG00000247199, ENSG00000247570, ENSG00000247699, ENSG00000247735, ENSG00000247872, ENSG00000248092, ENSG00000248101,
ENSG00000248118, ENSG00000248121, ENSG00000248161, ENSG00000248461, ENSG00000248503, ENSG00000248531, ENSG00000248538, ENSG00000248587, ENSG00000248696, ENSG00000248717, ENSG00000248821, ENSG00000248909, ENSG00000248916, ENSG00000248924, ENSG00000248925, ENSG00000248926, ENSG00000248986, ENSG00000248993, ENSG00000248996, ENSG00000249069, ENSG00000249085, ENSG00000249096, ENSG00000249098, ENSG00000249141, ENSG00000249189,
ENSG00000249216, ENSG00000249240, ENSG00000249359, ENSG00000249378, ENSG00000249406, ENSG00000249421, ENSG00000249494, ENSG00000249514, ENSG00000249539, ENSG00000249540, ENSG00000249572, ENSG00000249650, ENSG00000249661, ENSG00000249669, ENSG00000249673, ENSG00000249679, ENSG00000249743, ENSG00000249746, ENSG00000249819, ENSG00000249838, ENSG00000249898, ENSG00000249967, ENSG00000250061, ENSG00000250080, ENSG00000250105
